ZNF385D (zinc finger protein 385D)
Homo sapiens, ChEA3 tissue library, lymphatic

Content: genes co-expressed with the factor in samples of this tissue

Co-expressed genes (300):
PLPP3, SOCS3, DCUN1D3, TGFB3, RCAN1, C1QTNF1, MEDAG, SPARCL1, C16orf89, DDR2, TRIB1, CHSY1, PMP22, EMP1, MFAP5, ECM2, SORBS1, RAPGEF4, APOLD1, ID4, MT1A, MITF, ITIH5, NR4A3, CSRP2,
LHFPL6, THBD, COL15A1, EBF2, RND3, CXCL14, TMEM47, FERMT2, JAM2, AQP1, IGFBP5, NFE2L2, SELE, MBNL2, HAS2, AVPR1A, PRRX1, DEPP1, FNIP2, ADAMTS1, SCARA5, KLF9, MGP, ADAMTS3, PID1,
SBK3, SYNPO2, PI15, CRYAB, GASK1A, FILIP1L, DLC1, NFIL3, GSN, CCN3, SOD3, TPPP3, CCDC3, SPSB1, EGR3, PDZRN3, ADAMTS4, ACKR3, RBPMS, C11orf96, PHLDB2, PDE5A, RGS7BP, MSRB3, SPRY1,
CFD, KLF4, FBLN7, AC013461.1, PDZRN4, CXCL2, PDLIM3, THBS4, SSH1, NR4A1, GLT8D2, CCDC102B, ATP1A2, PCOLCE2, HBEGF, PDLIM5, DOC2B, AOC3, DPT, SELP, NTRK3, EGR1, LMX1A, PROS1, CPE,
SCHIP1, FSTL1, DOK5, PODN, CSF3, HSPB8, EDIL3, MT1M, CCDC80, PCDHB4, SMOC2, PTGS2, IL33, FILIP1, KIF13A, NEXN, SFRP1, CCDC149, COL14A1, PCDHB16, SLIT3, ANGPTL1, SBSPON, LUM, BMERB1,
PPP1R12B, SLC10A6, CPXM2, HTR2A, MYOCD, OLFML1, CDKN1A, C2CD4B, SAMD4A, INMT, NBL1, PI16, ANKRD29, PALM, IL6, OSBPL1A, STOM, FSTL3, RGMA, ZCCHC14, C1QTNF5, CYB5D1, MFAP4, MYLK, DPYSL3,
KCNS2, PARM1, PCYOX1, LGALSL, IRAG1, LEPR, DNAJC18, OLFML3, FHL5, IER3, CYBRD1, EMCN, TAMALIN, C1orf198, OMD, CFL2, LATS2, SLMAP, PALMD, RP11-357K9.2, ADAMTS9, PRELP, CNRIP1, TMEM74B, TNMD,
SNX9, CSDC2, HSPB7, ITGA7, SERTAD1, SVIL, ZFP36, SLC25A25, CASQ2, ARID5B, TSHZ2, ARHGEF15, PLN, SCN4B, SLC19A2, PARD3B, DUSP3, EPHA3, OGN, SYNDIG1, TNXB, ITPKC, PTGIS, CNN1, COPZ2,
BOC, MAOB, RIPPLY2, CRTAP, HMGCLL1, CHMP3, RP11-309L24.6, MYH11, OSR1, SNAI1, ANGPTL2, RNF180, JPH2, PLAC9, SCN3B, FAM180B, SH3D19, ANO1, RASL12, PPIC, DNAJB5, SGCD, PLA2G5, ADAM33, GADD45B,
CNKSR3, CILP, MYC, MYOC, FZD7, EOGT, STC1, FMOD, ERRFI1, COL16A1, EDNRA, GNAL, STEAP4, HPSE2, HOXC12, MPP3, FAM180A, USP53, ANK2, MXRA8, CPNE8, PLCXD3, TBX15, ARPIN, CYGB,
KLF11, TPM2, SOX7, SLC22A2, APOD, CSRNP1, TMEM70, FHL1, SAV1, DES, PHYHIP, CPED1, ACTG2, PXDC1, PLCB4, SLCO2A1, LCA5, SYNM, SESTD1, TMOD1, BCL2L2, RP5-1052I5.2, ATF3, LEPROT, DAB1,
PLA1A, NFIA, PRXL2C, C1QTNF2, ZNF25, TSPAN8, DCN, PALLD, CHRDL1, MN1, LMOD1, PRKAA2, HNMT, ABCA8, ALKAL2, FBLN1, SFRP2, RPGR, PCDHB7, RAMP2, ADGRL3, DSTN, SPEG, TEAD3, EFEMP2
